protein homotetramerization
Xenopus laevis, Gene Ontology annotations

The formation of a protein homotetramer, a macromolecular structure consisting of four noncovalently associated identical subunits.

Identifier: GO:0051289
Synonyms: protein homotetramer assembly; protein homotetramer biosynthesis; protein homotetramer biosynthetic process; protein homotetramer formation
Parent terms: is a protein homooligomerization; is a protein tetramerization
Aspect: biological process
Evidence codes: IEA electronic annotation; ISS sequence or structural similarity

Genes annotated directly (1):
- usp16.L (ubiquitin specific peptidase 16 L homeolog): acts upstream of or within, ISS; IEA

Genes annotated directly: acts upstream of or within, IEA (8):
- crtc1.L (CREB regulated transcription coactivator 1 L homeolog)
- evl.S (Enah/Vasp-like S homeolog)
- evl.L (Enah/Vasp-like L homeolog)
- crtc3.S (CREB regulated transcription coactivator 3 S homeolog)
- crtc3.L (CREB regulated transcription coactivator 3 L homeolog)
- crtc1.S (CREB regulated transcription coactivator 1 S homeolog)
- crtc2.S (CREB regulated transcription coactivator 2 S homeolog)
- vasp.L (vasodilator stimulated phosphoprotein L homeolog)

Genes annotated directly: acts upstream of or within, ISS (4):
samhd1.L, ssbp1.L, ssbp1.S, tdo2.L
